Phenotype: DNA damage response, signal transduction by p53 class mediator
Species: Danio rerio
Database: ZFIN single-gene phenotypes, by affected structure or process
Description: A cascade of processes induced by the cell cycle regulator phosphoprotein p53, or an equivalent protein, in response to the detection of DNA damage.
Identifier: GO:0030330
Parent terms: is a signal transduction in response to DNA damage; is a signal transduction by p53 class mediator
Aspect: biological process

Genes whose perturbation gives this phenotype (4):
- ddx18 (DEAD-box helicase 18): (increased occurrence) ddx18<hi1727Tg/hi1727Tg> ZDB-PUB-110613-24
- eftud2 (elongation factor Tu GTP binding domain containing 2): (process quality) eftud2<fdu301/fdu301> ZDB-PUB-191207-1
- selenoh (selenoprotein H): (process quality) selenoh<hi2737Tg/hi2737Tg> ZDB-PUB-160903-3
- tp53 (tumor protein p53): (increased rate) tp53<zdf1/zdf1> ZDB-PUB-220108-1
